Organism: Homo sapiens
Source: DSigDB
Evidence: kinase inhibitor profiling, Roche panel

Targets (1):
- CSNK1D (casein kinase 1 delta): Ki 10.0 nM

Compound: Kinome_1960
